4-coumarate-CoA ligase activity
Dictyostelium discoideum, Gene Ontology annotations

Catalysis of the reaction: ATP + 4-coumarate + CoA = AMP + diphosphate + 4-coumaroyl-CoA.

Identifier: GO:0016207
Synonyms: 4-coumarate-CoA synthetase activity; 4-coumarate:CoA ligase activity
Parent terms: is a CoA-ligase activity
Aspect: molecular function
Evidence codes: IEA electronic annotation; ISS sequence or structural similarity

Genes annotated directly (3):
- 4cl1 (4-coumarate-CoA ligase): enables, IEA; ISS
- 4cl2 (4-coumarate-CoA ligase): enables, IEA; ISS
- 4cl3 (4-coumarate-CoA ligase): enables, IEA; ISS
